Organism: Mus musculus
Source: Alliance of Genome Resources disease annotations
Evidence codes: IEA electronic annotation

Associated genes (3):
- Nos2 (nitric oxide synthase 2, inducible): marker via orthology, IEA based on NOS2 (Hsa)
- Ptger2 (prostaglandin E receptor 2 (subtype EP2)): implicated via orthology, IEA based on PTGER2 (Hsa)
- Tbx21 (T-box 21): implicated via orthology, IEA based on TBX21 (Hsa)

Disease: asthma, nasal polyps, and aspirin intolerance
A respiratory system disease characterized by asthma, aspirin-induced bronchoconstriction, and nasal polyps.
Identifier: DOID:0111579
Synonyms: ASA Triad
Parent terms: is a aspirin-induced respiratory disease; is a Nasal Polyps
